# PIP2(20:3(5Z,8Z,11Z)/16:0)

Organism: Homo sapiens
Source: Harmonizome dataset HMDB Metabolites of Enzymes
Set type: metabolite
Association: protein-metabolite associations by manual literature curation
Measurement: association by literature curation

Genes (80):
PIGX, ATP9A, PIGL, PIGN, PLCB1, PISD, PLCZ1, ASAP1, ATP8B4, PIGM, ATP8A1, ATP11C, PIGU, PIGT, PLCG2, PIGA, PITPNC1, ATP8B1, PIK3CG, PLCH1, ATP8B2, PITPNM1, PLCB2, PIK3C3, PLA1A,
PLCXD3, PREX1, PIGQ, PIGS, PTDSS1, PLCH2, PIGG, PTEN, PLCD3, PLCG1, TPTE2, PIGH, PLCXD2, ATP10D, PITPNM3, ATP10A, PITPNB, PIK3CD, ATP11A, PLCXD1, ATP11B, INPP5D, PIGZ, ATP8A2, PIGV,
PIGC, PLCE1, INPPL1, PIP4P1, PITPNM2, PLCB4, PITPNA, ATP8B3, PIK3CA, PIP4P2, PLSCR4, PIK3CB, PLCD1, CAVIN2, PLSCR2, PLSCR1, PLCD4, PIGB, PLCB3, PIGY, ATP10B, ACAP1, PLSCR3, PLSCR5, PIGO,
PIGW, PTDSS2, PIGF, PLEKHA8, PLTP

Link: http://www.hmdb.ca/metabolites/HMDB10122
